actomyosin contractile ring
Drosophila melanogaster, Gene Ontology annotations

A cytoskeletal structure composed of actin filaments and myosin that forms beneath the plasma membrane of many cells, including animal cells and yeast cells, in a plane perpendicular to the axis of the spindle, i.e. the cell division plane. In animal cells, the contractile ring is located at the cleavage furrow. In budding fungal cells, e.g. mitotic S. cerevisiae cells, the contractile ring forms at the mother-bud neck before mitosis.

Identifier: GO:0005826
Synonyms: CAR; contractile actomyosin ring
Parent terms: is a contractile ring; part of cortical actin cytoskeleton; part of cell division site
Child terms with annotated genes: mitotic actomyosin contractile ring (1); actomyosin contractile ring actin filament (2)
Aspect: cellular component
Evidence codes: IBA biological aspect of ancestor; IDA direct assay

Genes annotated directly (5):
- CG30183 (uncharacterized protein): is active in, IBA
- RhoGEF2 (Rho guanine nucleotide exchange factor 2): located in, IDA PMID:15699213
- scra (scraps): is active in, IBA | located in, IDA PMID:15496454
- sti (sticky): located in, IDA PMID:15459099
- zip (zipper): located in, IDA PMID:28100664

Further genes annotated to more specific terms (3):
- RhoGEF4 (Rho guanine nucleotide exchange factor 4)
- sqh (spaghetti squash)
- Graf (GTPase regulator associated with FAK)
